Organism: Homo sapiens
Source: Harmonizome dataset GO Biological Process Annotations 2025
Set type: biological process
Association: gene-biological process associations from curated gene annotations
Measurement: association by literature curation

Genes (25):
ATP6V1B1, CHD7, DCANP1, EPHB2, FGFR2, GSC, HOXA1, MYO6, NEUROG1, NIPBL, NOG, OSR1, OSR2, OTOP1, PAX2, PAX8, SIX1, SOBP, TBX1, TFAP2A, TIFAB, TMIE, TWIST1, USH1C, ZIC1

Gene set: ear morphogenesis
The process in which the anatomical structures of the ear are generated and organized. The ear is the sense organ in vertebrates that is specialized for the detection of sound, and the maintenance of balance. Includes the outer ear and middle ear, which collect and transmit sound waves; and the inner ear, which contains the organs of balance and (except in fish) hearing. Also includes the pinna, the visible part of the outer ear, present in some mammals. (Gene Ontology, GO_0042471)
Link: http://amigo.geneontology.org/amigo/term/GO:0042471
